Organism: Homo sapiens
Source: Harmonizome dataset KEA Substrates of Kinases
Set type: kinase
Association: substrate-kinase associations from low-throughput or high-throughput phosphoproteomics data
Measurement: association by data aggregation

Genes (7):
- MBP (myelin basic protein)
- CDKN1B (cyclin dependent kinase inhibitor 1B)
- STMN1 (stathmin 1)
- SYN1 (synapsin I)
- PIMREG (PICALM interacting mitotic regulator)
- SF1 (splicing factor 1)
- PAM (peptidylglycine alpha-amidating monooxygenase)

Set: UHMK1
U2AF homology motif (UHM) kinase 1. The gene encodes a serine/threonine protein kinase that promotes cell cycle progression through G1 by phosphorylation of the cyclin-dependent kinase inhibitor 1B (p27Kip1), which causes nuclear export and degradation. The encoded protein is also thought to function in the adult nervous system and the gene has been associated with schizophrenia. Alternative splicing results in multiple transcript variants. [provided by RefSeq, May 2010] (NCBI Entrez Gene Database, 127933)
Link: http://www.ncbi.nlm.nih.gov/gene/127933
